Transcription factor: NR4A1 (nuclear receptor subfamily 4 group A member 1)
Species: Homo sapiens
Database: ChEA3 tissue library, retina
Content: genes co-expressed with the factor in samples of this tissue

Co-expressed genes (300):
NPPC, NR4A3, PER1, PODXL, ZBTB21, SLC2A3, YBX3, C2CD2L, DUSP1, CBX4, BMP15, SEPTIN14P1, PIK3CB, KRTAP10-8, ADM, JUNB, PTH2, ZNF331, NCF1C, KIFC3, HBEGF, DOCK9, EVA1C, GFOD1, SPRY1,
STAC2, TLCD2, PIK3AP1, GLOD5, A2M, TNFRSF4, MTCO2P22, SLMAP, UEVLD, RP11-1166P10.8, TOB1, PRSS56, ABHD17C, FEM1C, COXFA4L2, SUSD6, COBLL1, NCOA7, DUX4L16, GPX3, NIM1K, OOSP1, HAGH, PDE8B, BHLHE41,
SDS, CLIC5, GADD45B, KDF1, TAC3, IGKV1OR2-11, IGKV1OR2-9, C20orf141, CD53, TRAT1, CLDN5, RP5-860F19.8, RP13-619I2.2, OBP2A, CD55, MCAM, PLEK, DEPP1, PDZD8, SERPINB1, SMARCA2, MEF2C, DNAJC16, CDC73, DEFB119,
EGLN3, CHST9, CPEB1, GOLGA4, RGCC, FLT1, TNR, ZFP36, RP11-244K5.6, GSKIP, PSG2, RP11-559N14.6, ALPL, LAPTM5, GABRG3, AKAP12, NDNF, KCNJ2, IGKV3D-34, TRAJ36, ANKRD37, PCDH1, MEF2D, CDH22, RBKS,
CPEB4, LIN54, WNT8B, OR5M2P, DASS-23B5.2, ARSG, TENT4B, CSF2RB, PPIP5K1, OTOGL, PAGE5, ATF3, IDH3A, ZNF470, ANKRD34B, LITAF, AKNA, FCER1G, MOXD2P, CEBPD, VTN, FYCO1, OR4T1P, MPZL3, RP11-326A19.2,
IGHJ6, RP11-738O11.13, BICDL1, ANKRD42, VWF, OTUD7B, SLC41A1, RP11-213L8.1, RP11-586D5.3, RP11-267M23.5, TRGV10, TRAJ14, ERN1, ZNF280B, HLA-DPB1, SGPP2, PDZPH1P, TRAJ49, LMLN, KCNB1, INSR, CDH5, RBP7, ADIPOR1, FCGR3A,
PLSCR2, IL6R, GPR155, TRAJ41, IGHV3-57, CCR1, MYO6, ESPN, ATXN1, CD300LB, SAMD8, GAGE2E, SEC14L3, FLACC1, ALDH2, USP2, STK35, OR3A1, TRAJ30, NFKBIB, IFI27, MGAT2P2, ZNF705G, HLA-DRB1, SOWAHC,
CD99P1, OR8B1P, RP11-529A4.12, TRAJ32, GAL3ST3, RP11-364B6.2, IGHV4-39, APLF, EHD4, ABI3BP, KCNK1, PKP1, FAAH2, TRAJ42, PAH, GOT1L1, KRTAP10-2, COL5A3, ARK2N, SLC30A4, PNMA5, HABP2, EMX1, NRTN, RP11-296C13.1,
KIF9, SPARCL1, HOPX, IFITM2, RASGRP1, WDR49, IGKV2-24, TAF3, TMEM127, PPP3CC, RGPD5, CLEC16A, HLA-DRB3, DUTP5, DUX4L19, ERO1B, SPECC1L-ADORA2A, FAM107A, RDH8, RELT, CHCHD2P1, PABPC1L2A, GAN, LGALS3, IRF4,
RNF149, LCP2, TMEM107, ANKRD40, LCN8, RPS10P21, NSRP1, NR1D1, RNF168, GAGE10, RP11-83M16.1, ZNF787, SAR1B, NRG4, PECAM1, SLAMF9, CEBPA, F13A1, SELENOK, TRAJ27, MATN1, HSPA4L, OR11H4, CCSER2, GOLGA1,
LRRC32, TRBV1, ALOX5AP, IGSF1, BCL6B, NR4A2, F8, ACAP1, CASZ1, BTG2, ME2, SVIP, STX3, BCL6, BAG1, PFKP, MS4A7, PIP5K1B, C2CD4B, ATP4A, SYNE3, GS1-345D13.1, LY86, ADGRF5, MFGE8,
RHPN2, GCC2, ZNF483, SIK3, GDF10, BCL2A1, DSCAML1, SLC4A1AP, HIGD1AP10, PPARGC1B, TMEM204, GRK1, IRAG2, MAFA, KCNG2, AFF1, PINX1, SLAIN2, MCUR1, HNRNPRP2, MS4A4A, GDAP2, ARHGEF15, EML2, EGR3
